Cell type: T cells, Blood
Species: Sus scrofa
Database: singleCellBase
Subtypes: Cytotoxic T cells
Papers: The genomic organization and expression pattern of the low-affinity Fc gamma receptors (FcgammaR) in the G_ttingen minipig
Tissue: Blood

Markers, PMID 30564855 (25):
ITGB1, GZMK, GZMA, CD3E, EOMES, CD4, KLRK1, LGALS1, GZMH, CD8, CD28, CRTAM, CCL5, LEF1, IL2RA, CD5, IL7R, S100A6, CCR7, GZMM, DAPL1, CD8A, FOXP3, GZMB, GNLY
